Organism: Homo sapiens
Source: Enrichr library GO Cellular Component 2026
Set type: genes annotated to a Gene Ontology cellular component
Resource: http://www.geneontology.org/

Genes (364):
ACIN1, ADAMTS4, AFF2, AK6, AKAP17A, AKAP8L, ALKBH5, ANGEL2, AP5Z1, APEX1, API5, AR, ARGLU1, ATPAF2, ATXN2L, BARD1, BASP1, BAZ2A, BCAS2, BCL11A, BCL6, BCLAF1, BMP2K, BNIP3L, BRD1,
BRD2, C12orf57, CACTIN, CALML6, CBLL1, CD274, CD2BP2, CDC25C, CDC34, CDC40, CDC5L, CDK11A, CDK11B, CDK12, CDK13, CDK2, CDYL, CHD5, CHTOP, CIRSR, CNOT7, COIL, COPS4, CPSF6, CRAMP1,
CRY2, CSNK1A1, CWC15, CWC22, CWC25, CXXC1, CYGB, DACH1, DAZAP2, DDX17, DDX39B, DDX42, DDX46, DDX5, DGKQ, DGKZ, DHX15, DHX36, DHX9, DUSP11, DYRK1A, DYRK3, EAPP, EFTUD2, EHMT2,
EIF4A1, EIF4E, ELL, ELOA, EP400, ESX1, ETAA1, EXO5, EXOSC7, FAM107A, FAM76A, FAM76B, FANCG, FBL, FBLL1, FBXL4, FEV, FIBP, FMR1, FOXO4, FTO, FYTTD1, GADD45A, GCAT, GCNT1,
GEMIN4, GLIS2, GPATCH2, GRK5, GSC, GTF2H2, GTF2H4, H1-4, H2AX, HABP4, HBP1, HDAC4, HDAC5, HEXIM2, HIF1A, HINFP, HNRNPA2B1, HNRNPM, HNRNPU, HOXA6, HP1BP3, HSBP1, HSF1, HSF4, HSPA1A,
HSPA1B, HSPB3, HSPB6, ICE1, ICE2, IFI16, IK, IL15, IL16, ILRUN, INPPL1, ISG20, ISY1, ITPKC, JADE1, KAT6A, KAZN, KIF22, KLF15, LHPP, LIMK1, LITAF, LMNA, LPXN, LSG1,
LSM10, LUC7L2, LUC7L3, MAML3, MAPK14, MAPK9, MBD1, MBD4, MECOM, MEF2C, METTL3, MORF4L1, MRTFB, MSL1, MSX2, NCAPG2, NDC80, NFATC4, NFKBIZ, NONO, NOP58, NPAT, NR0B1, NR1H4, NR2F6,
NR3C1, NR4A1, NR4A2, NRDE2, NSL1, NSRP1, NUDT21, NUGGC, NXF1, OGG1, OIP5, PABPN1, PAK2, PALB2, PARN, PASD1, PCBP1, PHF5A, PHF7, PIP5K1A, PKP1, PLAG1, PLCB1, PLRG1, PNISR,
PNN, POLDIP3, POLI, POLR2D, POMP, POU4F2, PPIE, PPIG, PPIH, PPP1R16B, PPP1R8, PPP4R3A, PPP4R3B, PQBP1, PRCC, PRKAA1, PRKAA2, PRKACA, PRKN, PRP4K, PRPF19, PRPF3, PRPF31, PRPF4, PRPF6,
PRPF8, PSKH1, PSPC1, RAD18, RADX, RBBP6, RBFOX1, RBM10, RBM11, RBM14, RBM15, RBM15B, RBM19, RBM25, RBM39, RBM4, RBM4B, RBM8A, RFXAP, RMI2, RNF34, RREB1, RSBN1L, RSRC1, RTEL1,
RUVBL1, S100A11, S100PBP, SAP130, SAP18, SAP30BP, SARNP, SART1, SART3, SCAPER, SCNM1, SDCBP2, SDE2, SEL1L2, SETD1A, SF3A1, SF3A3, SF3B1, SF3B2, SFMBT2, SFPQ, SGK1, SGO1, SHQ1, SIRT7,
SLU7, SMC4, SMC5, SMG7, SMN1, SMU1, SMURF2, SNRNP40, SNRNP70, SNRPA1, SNRPB2, SNRPC, SNURF, SNW1, SON, SPRTN, SREK1, SRPK1, SRPK2, SRRM1, SRRM2, SRSF1, SRSF10, SRSF11, SRSF12,
SRSF2, SRSF3, SRSF4, SRSF5, SRSF6, SRSF7, SRSF8, SRSF9, STK17A, SUMO1, SYF2, SYMPK, TAF5L, TCERG1, TCF12, TCF15, TCIM, TCP11L2, TENM1, TERT, TFIP11, THAP7, THOC1, THOC6, THOC7,
THRAP3, TIA1, TIMM50, TKT, TMEM179B, TOE1, TOPORS, TRIM69, TUT1, U2AF1, U2AF2, UBASH3A, UNC45A, USH1G, USP36, USPL1, VIRMA, VPS72, VRK1, WBP4, WHR1, WRAP53, WRN, WT1, WTAP,
YLPM1, YTHDC1, ZBTB16, ZBTB18, ZC3H13, ZC3H14, ZC3H18, ZC3H8, ZNF217, ZNF446, ZNF473, ZNF621, ZNF821, ZPR1

Set: Nuclear Ribonucleoprotein Granule (GO:0140168)
